Organism: Homo sapiens
Source: miEAA, NPInter mature

microRNAs (18):
- hsa-miR-3064-3p
- hsa-miR-129-5p
- hsa-miR-221-3p
- hsa-miR-18b-5p
- hsa-miR-1197
- hsa-miR-22-3p
- hsa-miR-668-3p
- hsa-miR-4262
- hsa-miR-3167
- hsa-miR-186-3p
- hsa-miR-6504-3p
- hsa-miR-328-3p
- hsa-miR-18a-3p
- hsa-miR-370-3p
- hsa-miR-181b-3p
- hsa-miR-378b
- hsa-miR-431-5p
- hsa-miR-212-5p

microRNA set: NONHSAG019089
